NSC-699479
Homo sapiens, DGIdb

Targets (7):
- KDM4A (lysine demethylase 4A): DTC
- CBX1 (chromobox 1): DTC
- RACGAP1 (Rac GTPase activating protein 1): DTC
- ATXN2 (ataxin 2): DTC
- WRN (WRN RecQ like helicase): DTC
- FEN1 (flap structure-specific endonuclease 1): DTC
- PLK1 (polo like kinase 1): DTC
